Disease: Muscle-eye-brain disease with bilateral multicystic leucodystrophy
Species: Homo sapiens
Database: Orphanet rare diseases and associated genes
Description: A rare congenital muscular alpha-dystroglycanopathy with brain and eye anomalies disease characterized by a severe muscle-eye-brain disease-like phenotype associated with intellectual disability, muscular dystrophy, macrocephaly and extended bilateral multicystic white matter disease.
Identifier: ORPHA:370997
Parent terms: is a Congenital muscular alpha-dystroglycanopathy with brain and eye anomalies; is a Primary qualitative or quantitative defects of alpha-dystroglycan

Associated genes (1):
- DAG1 (dystroglycan 1): disease-causing germline mutation(s), PMID:24052401
